RNA fragment catabolic process
Aspergillus nidulans FGSC A4, Gene Ontology annotations

The chemical reactions and pathways resulting in the breakdown of a fragment of RNA, such as excised introns or sequences removed from ribosomal RNA during processing.

Identifier: GO:0000292
Synonyms: RNA fragment breakdown; RNA fragment catabolism; RNA fragment degradation
Parent terms: is a RNA catabolic process
Aspect: biological process
Evidence codes: IEA electronic annotation

Genes annotated directly (1):
- ANIA_07458 (WD40 repeat domain-containing protein): involved in, IEA
